# hsa05320 Autoimmune thyroid disease

Organism: Homo sapiens
Source: miEAA, miRWalk Pathways mature

microRNAs (28):
hsa-let-7e-5p, hsa-let-7f-5p, hsa-miR-1-3p, hsa-miR-106a-5p, hsa-miR-122-5p, hsa-miR-124-3p, hsa-miR-146a-5p, hsa-miR-148a-3p, hsa-miR-148b-3p, hsa-miR-152-3p, hsa-miR-155-5p, hsa-miR-181a-5p, hsa-miR-181c-5p, hsa-miR-183-5p, hsa-miR-21-5p, hsa-miR-224-5p, hsa-miR-26b-5p, hsa-miR-296-3p, hsa-miR-335-5p, hsa-miR-423-3p, hsa-miR-454-5p, hsa-miR-484, hsa-miR-486-5p, hsa-miR-504-5p, hsa-miR-615-3p,
hsa-miR-9-5p, hsa-miR-92a-3p, hsa-miR-98-5p
